# hypoplastic toenails

Organism: Homo sapiens
Source: Harmonizome dataset HPO Gene-Disease Associations
Set type: phenotype
Association: gene-phenotype associations by mapping disease genes to disease phenotypes
Measurement: association by data aggregation

Underdevelopment of the toenail. (Human Phenotype Ontology, HP_0001800)

Genes (33):
BAZ1B, CLIP2, COL11A1, CPT2, ELN, EOGT, EVC, EVC2, EZH2, FGFR1, GJB2, GJB6, GTF2I, GTF2IRD1, HRAS, LIG4, LIMK1, LMNA, LMX1B, MSX1, NSD1, NSUN2, RFC2, RIPK4, SHANK3,
SHOC2, SLC35D1, TBL2, TBX3, TBX4, TCTN3, WNT7A, ZMPSTE24

Link: http://compbio.charite.de/hpoweb/showterm?id=HP:0001800
